cellular response to alkaloid
Macaca mulatta, Gene Ontology annotations

Any process that results in a change in state or activity of a cell (in terms of movement, secretion, enzyme production, gene expression, etc.) as a result of an alkaloid stimulus. Alkaloids are a large group of nitrogenous substances found in naturally in plants, many of which have extracts that are pharmacologically active.

Identifier: GO:0071312
Parent terms: is a response to alkaloid; is a cellular response to nitrogen compound
Child terms with annotated genes: cellular response to caffeine (4); cellular response to cocaine (4); cellular response to isoquinoline alkaloid (2); cellular response to staurosporine (3); cellular response to camptothecin (3)
Aspect: biological process
Evidence codes: IBA biological aspect of ancestor; IEA electronic annotation

Genes annotated directly (2):
- HTR1B (5-hydroxytryptamine receptor 1B): involved in, IEA
- PPP1R1B (protein phosphatase 1 regulatory inhibitor subunit 1B): involved in, IBA

Further genes annotated to more specific terms (16):
BLM, CASP3, CASP6, CASP7, CASQ2, GSTM4, OPRM1, PPP1R9B, RAD51, RYR1, RYR2, SLC1A1, SLC1A2, SLC1A3, SPIDR, TGM2
